MYB (MYB proto-oncogene, transcription factor)
Homo sapiens, ChEA3 tissue library, osteoblast

Content: genes co-expressed with the factor in samples of this tissue

Co-expressed genes (300):
KPNB1 RRP1B KREMEN2 CBX2 SASS6 SRSF1 ILF3 FIGNL1 C4orf46 SUPT16H CBX5 ACTB SMARCA4 BRIP1 EZH2 FXYD6 RP11-381E24.1 UHRF1 HEY1 TICRR SMC3 LMNB1 MYCL NUP205 DONSON
GEN1 WDR5 NAA15 NUP153 POLE MYF6 DNMT1 CKAP5 PARP1 TAF5 HNRNPR LZTS1 MKI67 NUP188 TCERG1 CASP2 PLK4 ZNF280B ZNF730 DDX21 SLF2 LBR NNAT ATAD5 VASH2
NCAPG2 BMS1 ANLN USP1 CTD-2116N17.1 CNOT9 GNL3 NOLC1 HIC2 MATK CORO1A CPAP NES DHX33 FNDC5 RP11-551L14.8 TOPBP1 SYNCRIP E2F8 NUCKS1 KNL1 LMNB2 SMPX KHDRBS1 NSD2
LHX6 NUP58 F13A1 IGFBPL1 ZNF92 CENPF MMP9 POU4F1 BECN2 ASB5 NCAPGP2 STK26 CDH15 CDK5R1 GPC2 KLK8 PUS7 TRA2B ENO1P2 DHX9 HNRNPD AC006548.26 AC073464.11 AP000362.1 CASP1P1
CH17-60O17.1 CH17-60O17.4 CTD-2272G21.1 CTD-2526L21.2 CTD-2587H24.4 CTD-2651B20.2 DUX4L10 DUX4L11 DUX4L14 DUX4L15 ENSAP3 FAM8A3P FGFR1OP2P1 GAGE12C GAGE12D GKN3P HBZ HMGB1P29 IGHV3-79 IGLV3-29 IGLV7-46 KRTAP8-2P MGAT2P1 MRPL50P1 MTCO2P4
MYCLP2 NCOR1P3 OR8S21P PPP1R2P5 RP11-1149M3.2 RP11-130N24.2 RP11-16F15.4 RP11-179A10.3 RP11-197B12.1 RP11-294C11.11 RP11-300I6.5 RP11-366M4.14 RP11-408E5.4 RP11-432M8.19 RP11-544M22.3 RP11-636N17.1 RP11-983G14.2 RP4-607J2.1 RPL7P3 RPP40P2 SSR1P2 TRBV12-2 TRIM43CP UGT1A5 USP17L12
USP17L21 VDAC1P12 VN1R91P CYP4F32P LA16C-349E11.1 MAGEB2 PPP1R26P3 RP1-66C13.4 TRIM51BP UNCX IGHV3-42 RP11-294C11.3 IRS4 TAC3 GATA5 RP6-24A23.6 SHD PAX7 MYOD1 SENP1 VGLL2 C6orf15 SGCA MYF5 EPHA7
ACTC1 WT1 ARPP21 KIF23 DDN MEPE OR10R3P SSRP1 RP1-85D24.1 RBL1 RP1-302G2.5 XAGE1A MYL2 KCNH2 MYL1 BPIFA1 HOXB8 NGFR SOX8 MYOG RAPSN XIRP1 EIF4H CAMKV RP11-320N7.1
ELAVL2 CHRND GPR179 AC006022.4 AF238380.8 FAM166AP1 FGF4 FIGLA IL6RP1 MS4A13 OR7E83P RP11-230C9.1 RP5-1100H13.3 RP5-831C21.1 SPIC TRIM49D1 YY1P1 LBX1 TNNI1 CKM MYMK CCNE2 MYH7 PODXL2 MCM4
ANXA2 UTF1 PDCD11 DLAT ADGRA1 OR2W3 RADX HOXB6 KLHL41 URB2 NPY5R SMYD1 AVPR2 RFC1 CT45A10 BEND4 PRRT4 CCDC15 XIRP2 PAGE2 NKX2-1 NKX2-4 MTF2 MYL11 UBQLN1
CIR1P2 L1CAM MGAT5B EIF4G2 MNX1 NOP56P2 DUSP9 HMX1 NRAP MB MEX3A MYBPC1 HOXB9 PRPF40A SFRP5 GABRA3 SNRNP200 MSTN HOXB5 KCNQ2 SBK2 MAGEB6 ACTA1 BLM TNFRSF13C
CHRNA1 UTS2R FITM1 NEDD1 CHRNA4 GNG13 SAGE1 CDX2 KIF20B ATAD2 MYO3A FLT4 WNT3A FANCA OLIG2 ASPM CA2 MYO18B RP11-22B23.2 TCF15 SRSF2 TOP2A CBFA2T3 ALPK3 YWHAZ
